Organism: Homo sapiens
Source: miEAA, GO Annotations indirect mature

microRNAs (55):
- hsa-miR-449a
- hsa-miR-186-3p
- hsa-miR-4772-3p
- hsa-miR-1304-3p
- hsa-miR-548aq-3p
- hsa-miR-875-5p
- hsa-miR-4251
- hsa-miR-548au-3p
- hsa-miR-147a
- hsa-miR-1207-3p
- hsa-miR-186-5p
- hsa-miR-1245a
- hsa-miR-5582-3p
- hsa-miR-8079
- hsa-miR-548j-3p
- hsa-miR-145-5p
- hsa-miR-548am-3p
- hsa-miR-548ah-3p
- hsa-miR-34a-5p
- hsa-miR-6778-3p
- hsa-miR-150-5p
- hsa-miR-548ae-3p
- hsa-miR-3144-3p
- hsa-miR-7-5p
- hsa-miR-210-3p
- hsa-miR-615-3p
- hsa-miR-34c-5p
- hsa-miR-548x-3p
- hsa-miR-449b-5p
- hsa-miR-16-5p
- hsa-miR-4655-5p
- hsa-miR-548aj-3p
- hsa-miR-7150
- hsa-miR-382-3p
- hsa-miR-6890-3p
- hsa-miR-6741-3p
- hsa-miR-2115-5p
- hsa-miR-3692-3p
- hsa-miR-1234-3p
- hsa-miR-6782-3p
- hsa-miR-147b-3p
- hsa-miR-30e-3p
- hsa-miR-539-5p
- hsa-miR-4638-5p
- hsa-miR-1307-3p
- hsa-miR-640
- hsa-miR-6513-3p
- hsa-miR-335-3p
- hsa-miR-4284
- hsa-miR-205-5p
- hsa-miR-30d-3p
- hsa-miR-1284
- hsa-miR-30a-3p
- hsa-miR-331-3p
- hsa-miR-7107-5p

microRNA set: positive regulation of cytochrome-c oxidase activity (GO:1904960)
